Organism: Homo sapiens
Source: Harmonizome dataset GeneRIF Biological Term Annotations
Set type: biological term
Association: gene-biological term associations from literature-supported statements describing functions of genes
Measurement: association by literature curation

Genes (48):
- VEGFA (vascular endothelial growth factor A)
- TAB3 (TGF-beta activated kinase 1 (MAP3K7) binding protein 3)
- CCL20 (C-C motif chemokine ligand 20)
- CD63 (CD63 molecule)
- CLDN4 (claudin 4)
- SERPINH1 (serpin family H member 1)
- GRN (granulin precursor)
- CFB (complement factor B)
- KRT10 (keratin 10)
- EPRS1 (glutamyl-prolyl-tRNA synthetase 1)
- ANO1 (anoctamin 1)
- DDR1 (discoidin domain receptor tyrosine kinase 1)
- LTA (lymphotoxin alpha)
- TRPC4 (transient receptor potential cation channel subfamily C member 4)
- LAMA3 (laminin subunit alpha 3)
- CYP1B1 (cytochrome P450 family 1 subfamily B member 1)
- RUVBL1 (RuvB like AAA ATPase 1)
- MTHFR (methylenetetrahydrofolate reductase)
- KMT2A (lysine methyltransferase 2A)
- LAMB3 (laminin subunit beta 3)
- SPN (sialophorin)
- ARMS2 (age-related maculopathy susceptibility 2)
- NR3C1 (nuclear receptor subfamily 3 group C member 1)
- PTX3 (pentraxin 3)
- TNF (tumor necrosis factor)
- CD5L (CD5 molecule like)
- PARVA (parvin alpha)
- IAPP (islet amyloid polypeptide)
- CFH (complement factor H)
- CPB2 (carboxypeptidase B2)
- SAMHD1 (SAM and HD domain containing deoxynucleoside triphosphate triphosphohydrolase 1)
- APOM (apolipoprotein M)
- C3 (complement C3)
- GCG (glucagon)
- SERPINA1 (serpin family A member 1)
- FMR1 (fragile X messenger ribonucleoprotein 1)
- LTF (lactotransferrin)
- ANGPT2 (angiopoietin 2)
- LAMC2 (laminin subunit gamma 2)
- CYP1A1 (cytochrome P450 family 1 subfamily A member 1)
- F8 (coagulation factor VIII)
- LAMB1 (laminin subunit beta 1)
- ITGB1 (integrin subunit beta 1)
- TIMP3 (TIMP metallopeptidase inhibitor 3)
- MUC5AC (mucin 5AC, oligomeric mucus/gel-forming)
- MAPT (microtubule associated protein tau)
- TRPC5 (transient receptor potential cation channel subfamily C member 5)
- MICOS10 (mitochondrial contact site and cristae organizing system subunit 10)

Gene set: constituent
